Organism: Gallus gallus
Source: Gene Ontology annotations
Aspect: cellular component
Evidence codes: IBA biological aspect of ancestor; IEA electronic annotation; ISS sequence or structural similarity

Genes annotated directly (2):
- RPL27 (ribosomal protein L27): part of, ISS
- MRPL20 (mitochondrial ribosomal protein L20): part of, IBA

Genes annotated directly: part of, IEA (16):
RPL26 RPL6 RPL10A RPL23 RPL26L1 LOC107049046 RPL31 MRPL22 MRPL15 RPL8 RPL14 MRPL2 MRPL32 RPL27A LOC107055485 MRPL30

Further genes annotated to more specific terms (58):
- MRPL42 (mitochondrial ribosomal protein L42)
- MRPL1 (mitochondrial ribosomal protein L1)
- MRPL37 (mitochondrial ribosomal protein L37)
- RPL37A (ribosomal protein L37a)
- MRPL41 (mitochondrial ribosomal protein L41)
- RPLP2
- A0A8V0XMD7
- MRPL21 (mitochondrial ribosomal protein L21)
- MRPL51 (mitochondrial ribosomal protein L51)
- MRPL40 (mitochondrial ribosomal protein L40)
- MRPL10 (mitochondrial ribosomal protein L10)
- MRPS18A (mitochondrial ribosomal protein S18A)
- RPL4 (ribosomal protein L4)
- RPL35A (ribosomal protein L35a)
- MRPL17 (mitochondrial ribosomal protein L17)
- RPL37 (ribosomal protein L37)
- RPLP0
- MRPL39 (mitochondrial ribosomal protein L39)
- RPL23A (ribosomal protein L23a)
- MRPL36 (mitochondrial ribosomal protein L36)
- MRPL19 (mitochondrial ribosomal protein L19)
- RPL30 (ribosomal protein L30)
- RPL9 (ribosomal protein L9)
- RPL12 (ribosomal protein L12)
- RPL5 (ribosomal protein L5)
- MRPL43 (mitochondrial ribosomal protein L43)
- MRPL49 (mitochondrial ribosomal protein L49)
- MRPL27 (mitochondrial ribosomal protein L27)
- RPLP1
- RPL7 (ribosomal protein L7)
- RPL36 (ribosomal protein L36)
- RPL13 (ribosomal protein L13)
- MRPL44 (mitochondrial ribosomal protein L44)
- MRPL55 (mitochondrial ribosomal protein L55)
- MRPL46 (mitochondrial ribosomal protein L46)
- RPL15 (ribosomal protein L15)
- RPL18A (ribosomal protein L18a)
- MRPL3 (mitochondrial ribosomal protein L3)
- MRPL58 (mitochondrial ribosomal protein L58)
- RPL19 (ribosomal protein L19)
- RPL35 (ribosomal protein L35)
- LOC121107538 (mitochondrial ribosomal protein L9)
- MRPL12 (mitochondrial ribosomal protein L12)
- MRPL47 (mitochondrial ribosomal protein L47)
- RPL39L (ribosomal protein L39 like)
- MRPL23 (mitochondrial ribosomal protein L23)
- RPL3 (ribosomal protein L3)
- MRPS30 (mitochondrial ribosomal protein S30)
- MRPL28 (mitochondrial ribosomal protein L28)
- MRPL50 (mitochondrial ribosomal protein L50)
- RPL29 (ribosomal protein L29)
- MRPL53 (mitochondrial ribosomal protein L53)
- RPL10L (ribosomal protein L10-like)
- MRPL16 (mitochondrial ribosomal protein L16)
- RPL7A (ribosomal protein L7a)
- RPL21 (ribosomal protein L21)
- A0A8V1A7B7
- RPL36A (ribosomal protein L36a)

GO term: large ribosomal subunit
The larger of the two subunits of a ribosome. Two sites on the ribosomal large subunit are involved in translation, namely the aminoacyl site (A site) and peptidyl site (P site).
Identifier: GO:0015934
Synonyms: ribosomal large subunit
Parent terms: is a ribosomal subunit
Child terms with annotated genes: organellar large ribosomal subunit (38); cytosolic large ribosomal subunit (37)
